Inhibition of matrix metalloproteinases
Homo sapiens, Enrichr library BioPlanet 2019

Set type: genes taking part in a curated pathway
Resource: https://tripod.nih.gov/bioplanet/

Genes (9):
HRAS, MMP14, MMP2, MMP9, RECK, TIMP1, TIMP2, TIMP3, TIMP4
